Organism: Homo sapiens
Source: miEAA, NPInter mature

microRNAs (16):
hsa-miR-1-3p, hsa-miR-1233-3p, hsa-miR-129-1-3p, hsa-miR-129-2-3p, hsa-miR-206, hsa-miR-216a-3p, hsa-miR-320a-3p, hsa-miR-320b, hsa-miR-320c, hsa-miR-320d, hsa-miR-330-3p, hsa-miR-380-3p, hsa-miR-613, hsa-miR-877-3p, hsa-miR-9-3p, hsa-miR-938

microRNA set: ECM2
